# DDB1

Organism: Homo sapiens
Source: Harmonizome dataset MSigDB Cancer Gene Co-expression Modules
Set type: co-expressed gene
Association: gene-gene associations by co-expression of genes across collections of microarray samples
Measurement: gene expression by microarray or RNA-seq

damage-specific DNA binding protein 1, 127kDa. The protein encoded by this gene is the large subunit (p127) of the heterodimeric DNA damage-binding (DDB) complex while another protein (p48) forms the small subunit. This protein complex functions in nucleotide-excision repair and binds to DNA following UV damage. Defective activity of this complex causes the repair defect in patients with xeroderma pigmentosum complementation group E (XPE) - an autosomal recessive disorder characterized by photosensitivity and early onset of carcinomas. However, it remains for mutation analysis to demonstrate whether the defect in XPE patients is in this gene or the gene encoding the small subunit. In addition, Best vitelliform mascular dystrophy is mapped to the same region as this gene on 11q, but no sequence alternations of this gene are demonstrated in Best disease patients. The protein encoded by this gene also functions as an adaptor molecule for the cullin 4 (CUL4) ubiquitin E3 ligase complex by facilitating the binding of substrates to this complex and the ubiquitination of proteins. [provided by RefSeq, May 2012] (NCBI Entrez Gene Database, 1642)

Genes (241):
AATF, ABCF1, ABR, ACTL6A, ACTN4, ADAM15, AFG3L2, AGPAT1, AHCYL1, ALDH4A1, ALG3, ANKRD17, AP3B1, ARCN1, ATG9A, ATP6V1F, ATXN2, ATXN2L, B4GALT3, BAHD1, BECN1, BMS1, BPHL, BRD3, BRD8,
CAD, CALM2, CANX, CAPZB, CCT4, CDC25C, CDK2, CETN3, CHD3, CIB1, CLSTN1, CLTC, CNOT3, CNP, COPS6, COX8A, CPSF4, CS, CSNK1D, CSNK1G2, CSNK2A1, CSTF3, CTDNEP1, CUL1, CUL4B,
DAP3, DAXX, DDB1, DDX11, DDX18, DDX39A, DDX46, DENND4A, DEXI, DIMT1, DNAJC13, DNAJC7, DNAJC8, DNPH1, DOCK3, DRAP1, DRG1, EBP, EHBP1, EIF2B5, EIF2S1, EIF6, ELK1, EML3, ENTREP3,
EPRS1, ERCC2, ESYT1, EXTL3, FANCG, FDXR, FOXK2, GFUS, GLUD1, GNL2, GOLGA3, GPAA1, HACL2, HLTF, HMGN4, HNRNPA2B1, HNRNPAB, HNRNPL, HSPA8, HUWE1, IDH3B, IKBKG, ILF2, ILK, KAT2A,
KDM3B, KHDRBS1, KPNA6, LANCL1, LRPPRC, MARS1, MCM2, MEA1, METAP1, MFN2, MGAT1, MLEC, MMS19, MPST, MRPL28, MTX1, MYCBP, NAP1L4, NCBP2, NCOR2, NDST1, NDUFB5, NELFB, NFRKB, NFYB,
NONO, NUDT3, NUP188, NUP62, OTUB1, PARG, PARN, PARP2, PCBP3, PCGF1, PCGF2, PDAP1, PDE6D, PDIA4, PDXDC1, PEX6, PHB1, PHB2, PIN1, PKMYT1, PLIN3, PMS2P3, POLR2A, POLR2C, PPP1R11,
PRDX4, PRKAG1, PRKCSH, PRKDC, PRPF31, PRPF4, PRPF8, PSMB6, PSMD2, PSMD3, PTPRA, PUF60, PWP1, RAB1A, RABAC1, RABGGTA, RAC1, RAF1, RANBP3, RERE, RING1, RPA2, RPRD2, RUVBL2, SARS1,
SART3, SCARB1, SDHA, SEC23IP, SEC31A, SEC62, SEPTIN7, SERP1, SFSWAP, SGTA, SH2B1, SLC25A11, SLC4A2, SMAD2, SMARCC2, SMC5, SMNDC1, SNAPC5, SNRNP200, SPCS2, SPRN, SRRT, SS18, SSB, SSR1,
SSRP1, STARD7, STX3, SUMO2, SUMO4, TAF9, TBL2, TCEA1, TCOF1, TERF2IP, TEX261, TFAP4, TIAL1, TMED1, TMEM94, TOMM34, TP53BP1, TPR, TRIM27, TRIP13, TRRAP, TTI1, TUBGCP2, TXLNA, UBE2A,
UBE3C, UFD1, USP5, VAMP3, VARS1, VGLL4, WDR18, WDR62, WHR1, XPO6, XPO7, YIF1A, YWHAQ, ZNF271P, ZNHIT3, ZPR1

Link: http://www.broadinstitute.org/gsea/msigdb/cards/MORF_DDB1
